Organism: Arabidopsis thaliana
Source: Gene Ontology annotations
Aspect: molecular function
Evidence codes: IDA direct assay

Genes annotated directly (1):
- AT2G30350 (Excinuclease ABC, C subunit, N-terminal): enables, IDA PMID:28321834

Further genes annotated to more specific terms (7):
AT1G01880 AT2G26840 AT3G43910 AT3G48900 AT5G39770 MUS81 RAD51C

GO term: DNA endonuclease activity, producing 3'-phosphomonoesters
Catalysis of the hydrolysis of ester linkages within deoxyribonucleic acids by creating internal breaks to yield 3'-phosphomonoesters.
Identifier: GO:0016889
Synonyms: endodeoxyribonuclease activity, producing 3'-phosphomonoesters; endodeoxyribonuclease activity, producing other than 5'-phosphomonoesters
Parent terms: is a DNA endonuclease activity; is a hydrolase activity, acting on ester bonds
Child terms with annotated genes: crossover junction DNA endonuclease activity (8)
